Gene set: hsa-miR-30c
Species: Homo sapiens
Database: Harmonizome dataset TargetScan Predicted Nonconserved microRNA Targets
Link: http://www.targetscan.org/cgi-bin/targetscan/vert_70/targetscan.cgi?mirg=hsa-miR-30c
Set type: microRNA
Association: target gene-microRNA associations predicted using nonconserved miRNA seed sequences
Measurement: association by computational motif search

Genes (217):
BCL10, RARRES1, MROH9, BEST4, RAB2A, FOXJ2, C14orf39, UGT2A3, MEIOB, CCDC97, RHD, ANXA2R, HNRNPA2B1, NUP93, TRPC5OS, PCMTD2, PDCD2L, SCML1, SCEL, CCNA1, EXOC6, TDRP, SLCO6A1, ADGRF1, L3MBTL4,
TM4SF1, ALDH2, YY2, PNPLA1, SAMHD1, PPP1R2, FAM169BP, PRG4, STAT1, ZFAND1, HACE1, TOPBP1, GK, TM4SF20, RCHY1, CALHM5, IQCB1, GNRHR, PGBD2, SLC26A11, RGS22, FAM24A, EEPD1, LYPLAL1, ZNF529,
PMPCB, RGPD8, RGPD6, MTCL3, CPE, ATG12, RGPD5, OSGEPL1, SPA17, WDR64, DOK5, KIAA0408, LIMS1, MTBP, LRRC8B, ARHGEF12, ZFY, TEPSIN, QRFPR, ZNF277, SNX16, SP4, VCPKMT, DEPDC4, TPP2,
ELOVL2, PTPN20, DLD, SH3YL1, MMP21, ZCRB1, ABCG5, OR11A1, CPSF6, EYS, ASB2, CCSER1, TCF24, HAO1, PHLDB2, CRB1, NUCKS1, ALG10, CDHR1, SHISA3, RGS1, HTR1F, CEP112, MTHFD2L, MYOZ2,
PARP15, IKBIP, LRRC17, CEP170, SNRNP48, SLC4A8, ZNF711, TVP23B, SNIP1, BOD1L1, FUCA1, SCML2, TNFSF9, MS4A7, SLC30A2, NDUFA9, RPUSD4, CCL16, ENPP5, MRI1, DSP, FMR1NB, NDUFC2, PRDM13, SPTLC3,
TBC1D30, PATL2, CLASP2, DBT, KLHL29, DLGAP2, NCEH1, MYO1H, SERINC3, IL7, MAP3K15, SELENOS, DNAJC3, PHIP, DLGAP1, ZFP91, DAPP1, EEF1A1, TSEN15, MICB, USP22, TRAF3IP2, MIMS2, CLEC2D, C8orf34,
FAM156B, IRAK1BP1, FAM156A, FLVCR1, ECT2L, KIF11, GPR19, TLL1, MOB3B, CFDP1, SCARA3, NT5C3A, ZIC1, ANKRD13A, AR, COMMD2, CHI3L1, ANKRD20A1, UFL1, SMIM15, ETFBKMT, PDGFA, CCN3, ANKRD20A2P, RTKN2,
TPRX1, DMD, ANKRD20A4P, CDC7, VENTX, FCN1, ZP4, HDAC9, LRRK2, CPNE3, GATA5, FAN1, PTPN13, HOXA13, TOMM20, SLC35C1, ANKRD31, ZNF175, SLC25A21, EIF5, RLIG1, INCENP, ALG13, DYNLT3, HOXA1,
FCRL1, MMGT1, CCDC14, LYRM7, S100PBP, MED29, SLC60A2, RANBP2, ZNF547, DIXDC1, CNKSR2, ZFP1, RPGRIP1L, SANBR, RNF168, ARHGAP29, ERI2
